Transcription factor: USF3 (upstream transcription factor family member 3)
Species: Homo sapiens
Database: ChEA3 tissue library, urinary
Content: genes co-expressed with the factor in samples of this tissue

Co-expressed genes (300):
ASH1L, SOS1, RC3H1, SETD2, TET2, INO80D, BLTP1, CLOCK, USP34, AAK1, KMT2C, ELK4, MBD5, ASXL2, ATAD2B, ZBED6, RABGAP1L, MAP3K2, GDAP2, BAZ2B, PUM2, VPS13D, TNRC6B, FRYL, SIDT1,
ITSN2, WDFY3, NF1, ATXN7, NBEAL1, PRDM2, MRTFB, SYNRG, ARID2, CNOT6L, SMG1, ZNF654, NIPBL, NCOA2, UBN2, REL, NPAP1, TBCK, BMPR2, ZBTB37, VPS13B, MTCO3P11, ARID1B, KLHL24, RP11-454F8.2,
RP11-274B21.1, PRRC2C, DENND1B, ZNF141, BIRC6, EVI5, SPG11, SNX27, KANSL1, POU5F2, PATJ, LPP, AC024560.3, OMG, BRAF, MAML3, SPATA31G1, BPTF, PSMD10P1, EP300, SESTD1, RP11-176H8.1, ZNF292, NFAT5, ARAP2,
VCPIP1, RP1-37M3.8, ANKRD17, LRBA, AC026348.1, RP11-453N18.1, ZNF808, RP11-393I2.2, RP11-539G18.1, NCOA1, TULP4, MAPK10, ATF7IP, CHD9, ZNF708, RAB11FIP1P1, TSHZ2, GOLGB1, SCAF11, SFT2D2, ZMYM6, TLK1, RFX7, PIKFYVE, HSPBAP1,
CCSER1, CHD2, KMT2A, KMT2E, CFLAR, CCNT2, ZNF562, PBRM1, PFN1P2, ARFGEF1, SPDYE16, BICRAL, ZNF493, ADGB, RAPH1, HEATR5B, ZNF407, GSK3B, DDI2, AFF1, GCSAML, CENPC, RCOR3, HYCC2, PARP8,
TIGD1, FAM117B, AGO4, HOOK3, NOTCH2NLA, TET3, HELZ, MGA, LRRTM2, LCOR, BRD10, EPS15, AKAP11, GGNBP1, RP11-420A21.1, REV1, KANSL1L, KRABD5, ZNF264, POC1B, USP15, PRSS48, NAALADL2, VPS13C, SCYL3,
ARMC8, SPICE1, NKTR, MKLN1, MARK2P8, EML6, TMPPE, SAMD12, AP004289.2, ALMS1, DDX3P1, RP1-21O18.3, NONOP2, TMEM131, GK5, ANKRD44, SKIL, SLC25A39P1, SEC24B, ROCK2, CLHC1, GCSAM, PSME4, ZNF91, ESR2,
RPL9P30, UBR3, CEP350, THRB, FSIP2, DCUN1D1, RASA2, HNRNPRP1, NCOA3, OR7A19P, ZNF836, VPS8, RUFY2, PEX13, RALGAPA1, ZNF611, ZNF148, RP11-332O19.2, RP11-188C12.2, EPC2, ZNF621, QTMAN, TSGA10, PIK3CA, CLASP1,
RALGAPB, MASP2, AC091492.2, SLX4IP, CHRM5, AC009060.1, TRIP12, XRN1, ARL4AP1, ZNF440, NCOA6, ILF2P1, TANC2, ARGFXP2, RELCH, ZNF660, STRN, KIDINS220, CFAP44, ERBIN, ZNF587B, SENP7, ZNF852, RP1-168P16.3, AC006461.2,
MLANA, ZNF652, DNAJB7, IKZF2, MSL2, DDX18P1, ZNF439, ARHGAP32, ZFP14, ANKMY1, HERC1, AVL9, BRWD3, PDHA1P1, RAPGEF2, CC2D2A, ZNF81, LHFPL5, LNPEP, B4GALNT2, SLC24A1, TPM3P9, RP11-99A14.1, ACP6, SP1,
CLASP2, CBLB, SNX13, HLA-DQA1, IKZF3, CCDC186, KLF3, RP11-1023L17.1, MYCBP2, MTF1, USP24, ZNF252P, ZNF800, FOXP1, DDX18P5, GRK3, MLLT10, ERCC6, PHF12, TRIP11, MYSM1, FRK, RP11-10L12.2, AP000705.8, PCF11,
MARF1, TBL1XR1, LYST, THADA, LINS1, DENND4A, BNIP3P42, TOGARAM1, PGAP1, RP11-162G10.1, LATS1, ZMYM2, MTCYBP3, ZNF571, AFF4, ARHGAP15, RP11-793H13.12, GCC2, BMP2KL, POU2F1, RLIMP1, SETD5, RP11-829H16.5, TCP11L2, KCTD18
